chemical compound accumulation: decreased (glycogen)
Candida albicans SC5314, Candida Genome Database phenotype annotations

Parent terms: is a chemical compound accumulation: decreased

Genes whose perturbation gives this phenotype (30):
- GPM1 (phosphoglycerate mutase): null, homozygous diploid, classical genetics PMID:31671578
- TSC11 (TORC2 complex subunit): null, homozygous diploid, classical genetics PMID:31671578
- TPK1 (cAMP-dependent protein kinase catalytic subunit TPK1): null, homozygous diploid, classical genetics PMID:19391100
- CAALFM_C602150CA (uncharacterized protein): null, homozygous diploid, classical genetics PMID:31671578
- CAALFM_C300570CA (phosphatase): null, homozygous diploid, classical genetics PMID:31671578
- CAALFM_C403410WA (mitochondrial 54S ribosomal protein uL22m): null, homozygous diploid, classical genetics PMID:31671578
- PDE2 (3',5'-cyclic-nucleotide phosphodiesterase): null, homozygous diploid, classical genetics, upon entry into stationary phase PMID:14617167
- CAALFM_C306700CA (uncharacterized protein): null, homozygous diploid, classical genetics PMID:31671578
- C1_13150W_A: null, homozygous diploid, classical genetics PMID:31671578
- CAALFM_CR00570WA (trans-hexaprenyltranstransferase): null, homozygous diploid, classical genetics PMID:31671578
- WAL1 (actin-binding protein): null, homozygous diploid, classical genetics PMID:31671578
- MSU1 (Msu1p): null, homozygous diploid, classical genetics PMID:31671578
- CAALFM_C400660WA (mitochondrial 37S ribosomal protein uS17m): null, homozygous diploid, classical genetics PMID:31671578
- PGK1 (phosphoglycerate kinase): null, homozygous diploid, classical genetics PMID:31671578
- ALG1 (chitobiosyldiphosphodolichol beta-1,4 mannosyltransferase): null, homozygous diploid, classical genetics PMID:31671578
- EFG1 (KilA-N domain-containing central transcriptional regulator EFG1): null, homozygous diploid, classical genetics PMID:31671578
- SSK1 (mitogen-activated protein kinase kinase kinase): null, homozygous diploid, classical genetics PMID:31671578
- RAS1 (Ras family GTPase): activation, heterozygous diploid, classical genetics PMID:10515923
- PKH1: null, heterozygous diploid, classical genetics PMID:23911092
- MSW1 (tryptophan--tRNA ligase): null, homozygous diploid, classical genetics PMID:31671578
- CAALFM_C101140CA (uncharacterized protein): null, homozygous diploid, classical genetics PMID:31671578
- CAALFM_C101010WA (uncharacterized protein): null, homozygous diploid, classical genetics PMID:31671578
- COQ5 (2-hexaprenyl-6-methoxy-1,4-benzoquinone methyltransferase): null, homozygous diploid, classical genetics PMID:31671578
- COX4 (cytochrome c oxidase subunit IV): null, homozygous diploid, classical genetics PMID:31671578
- TAF10: null, homozygous diploid, classical genetics PMID:31671578
- ADA1: null, homozygous diploid, classical genetics PMID:31671578
- COR1: null, homozygous diploid, classical genetics PMID:31671578
- GSY1 (glycogen (starch) synthase): null, homozygous diploid, classical genetics PMID:31671578
- SNF4 (AMP-activated serine/threonine-protein kinase regulatory subunit): null, homozygous diploid, classical genetics PMID:31671578
- TPS2 (trehalose-phosphatase): null, homozygous diploid, classical genetics PMID:31671578
